negative regulation of telomere maintenance
Rattus norvegicus, Gene Ontology annotations

Any process that stops, prevents, or reduces the frequency, rate or extent of a process that affects and monitors the activity of telomeric proteins and the length of telomeric DNA.

Identifier: GO:0032205
Synonyms: down regulation of telomere maintenance; down-regulation of telomere maintenance; downregulation of telomere maintenance
Parent terms: is a regulation of telomere maintenance; is a negative regulation of DNA metabolic process; is a negative regulation of chromosome organization
Regulates: negatively regulates telomere maintenance
Child terms with annotated genes: negative regulation of telomere maintenance via recombination (1); negative regulation of telomere capping (9); negative regulation of telomere maintenance via telomere lengthening (27); negative regulation of telomere maintenance in response to DNA damage (5); negative regulation of telomeric loop disassembly (2)
Aspect: biological process
Evidence codes: IEA electronic annotation; ISO sequence orthology

Genes annotated directly (5):
- Terf2 (telomeric repeat binding factor 2): involved in, IEA; ISO
- Tinf2 (TERF1 interacting nuclear factor 2): acts upstream of or within, ISO
- Ercc1 (ERCC excision repair 1, endonuclease non-catalytic subunit): involved in, ISO
- Ercc4 (ERCC excision repair 4, endonuclease catalytic subunit): involved in, ISO
- Src (SRC proto-oncogene, non-receptor tyrosine kinase): acts upstream of, ISO

Further genes annotated to more specific terms (31):
- Atm (ATM serine/threonine kinase)
- Slx4 (SLX4 structure-specific endonuclease subunit)
- Xrcc4 (X-ray repair cross complementing 4)
- Pinx1 (PIN2/TERF1 interacting, telomerase inhibitor 1)
- Tnks (tankyrase)
- Hnrnpc (heterogeneous nuclear ribonucleoprotein C)
- Terf1 (telomeric repeat binding factor 1)
- Hnrnpa1 (heterogeneous nuclear ribonucleoprotein A1)
- Ten1 (TEN1 subunit of CST complex)
- Pml (PML nuclear body scaffold)
- Nat10 (N-acetyltransferase 10)
- Acd (ACD, shelterin complex subunit and telomerase recruitment factor)
- Dcp2 (decapping mRNA 2)
- Slx1b (SLX1 homolog B, structure-specific endonuclease subunit)
- Exosc10 (exosome component 10)
- Nbn (nibrin)
- Pif1 (PIF1 5'-to-3' DNA helicase)
- Stn1 (STN1 subunit of CST complex)
- Ctc1 (CST telomere replication complex component 1)
- Tp53 (tumor protein p53)
- Rtel1 (regulator of telomere elongation helicase 1)
- Tent4b (terminal nucleotidyltransferase 4B)
- Tnks2 (tankyrase 2)
- Hnrnpu (heterogeneous nuclear ribonucleoprotein U)
- Pot1 (protection of telomeres 1)
- Xrcc1 (X-ray repair cross complementing 1)
- Parp1 (poly (ADP-ribose) polymerase 1)
- Gnl3l (G protein nucleolar 3 like)
- Rad50 (RAD50 double strand break repair protein)
- Mcrs1 (microspherule protein 1)
- Smg6 (SMG6 nonsense mediated mRNA decay factor)
